# Leptospirosis

Organism: Homo sapiens
Source: Enrichr library Rare Diseases GeneRIF ARCHS4 Predictions
Set type: genes associated with a disease
Resource: https://www.ncbi.nlm.nih.gov/gene/about-generif

Genes (200):
ABTB1, ACSL1, ADA2, ADAM8, ADGRE2, ADGRE5, ADORA2A, ALOX5, AMPD3, ANXA11, AOAH, AP5B1, APOBR, AQP9, ARAP1, ARHGAP27, ARHGAP30, ARHGAP45, ARRB2, BCL3, BCL6, C5AR1, CASP5, CCR1, CCR5,
CCRL2, CD274, CD4, CD40, CD53, CD68, CEBPB, CHMP4B, CHST15, CLEC4E, CSF2RB, CTDSP1, CTSH, CTSS, CTSZ, CXCL16, CYBA, CYTH1, CYTH4, DHX58, EFHD2, EHBP1L1, EHD1, ELF4, ELL,
EMILIN2, FCGRT, FGR, FMNL1, FOSL2, FPR1, GBP2, GMIP, GNAI2, GPR132, GPR84, GPSM3, GRAMD1A, GRN, HCAR2, HCK, HCLS1, HELZ2, HLA-A, HLA-B, HLA-E, ICAM1, IER3, IFNGR2, IL10RA,
IL17RA, IL4R, IL6R, IRAK2, IRF1, IRF5, IRF7, IRF9, ITGAX, KCNQ1, KDM6B, LAPTM5, LCP1, LCP2, LGALS9, LILRA6, LILRB1, LILRB2, LILRB3, LILRB4, LIMK2, LITAF, LRP10, LRRC25, LSP1,
LYN, MAN2B1, MAP2K3, MAPKAPK2, MGAT1, MMP19, MOB3C, MPEG1, MSC, MVP, MX2, MYD88, MYO1F, MYO1G, MYO9B, N4BP1, NADK, NBEAL2, NCF1, NCF1B, NCF1C, NCF2, NFAM1, NFKB1, NFKB2,
NINJ1, NOD2, OASL, OGFR, OSCAR, PARP10, PARP12, PFKFB3, PIK3AP1, PIK3R5, PILRA, PIM3, PLAUR, PLCB2, PLEKHO1, PLEKHO2, PML, PPP1R18, PRKCD, PSAP, PTAFR, PTGS2, RAPGEF1, RASSF5, RELB,
RHOG, RIN3, RNF19B, RPS6KA1, SBNO2, SECTM1, SH3BP1, SIGLEC1, SIGLEC9, SIRPA, SLAMF7, SLC15A3, SLC2A6, SLC43A2, SMAP2, SOCS3, SOD2, SPI1, SQOR, SRC, STAT6, STK40, STX11, STXBP2, SUN2,
TAP1, TCIRG1, TGFB1, THEMIS2, TICAM1, TLR2, TLR8, TMEM127, TNF, TNFAIP2, TNFRSF14, TNFRSF1B, TNIP1, TOM1, TRAF1, TRIM25, TYMP, TYROBP, UNC93B1, VASP, VAV1, VSIR, WAS, ZC3H12A, ZDHHC18
